Organism: Homo sapiens
Source: MSigDB 2026.2.Hs, GO biological process

Members (8):
DUOX1, DUOX2, DUOXA1, DUOXA2, GATA3, HPN, PAX8, SLCO1C1

Set: GOBP_REGULATION_OF_THYROID_HORMONE_GENERATION
regulation of thyroid hormone generation
Exact source: GO:2000609
